congenital variant of Rett syndrome
Drosophila melanogaster, Alliance of Genome Resources disease annotations

A pervasive developmental disorder characterized by microcephaly, developmental delay, severe cognitive disabilities, early-onset dyskinesia and hyperkinetic movements, stereotypies, epilepsy, and cerebral malformation that has material basis in heterozygous mutation in the FOXG1 gene on chromosome 14q13, encoding forkhead box protein G1.

Identifier: DOID:0070657
Synonyms: atypical Rett syndrome; FOXG1 DISORDER; FOXG1-RELATED CONDITION; FOXG1-RELATED DISORDERS; FOXG1 syndrome; Rett syndrome, congenital variant
Parent terms: is a autosomal dominant disease; is a pervasive developmental disorder; is a Rett syndrome
Evidence codes: IEA electronic annotation

Associated genes (1):
- slp2 (sloppy paired 2): implicated via orthology, IEA based on FOXG1 (Hsa), Foxg1 (Mmu)
